3'-methoxy-4'-nitroflavone
Homo sapiens, Harmonizome dataset CTD Gene-Chemical Interactions

Link: http://ctdbase.org/detail.go?type=chem&acc=C091768
Set type: chemical
Association: gene-chemical associations by manual literature curation
Measurement: association by literature curation

Genes (15):
AHR, PPARG, CDKN2A, MAPK3, CDKN1B, CCL1, CCNA2, AKT1, CYP1B1, CYP1A1, ARNT, CCND1, MAPK1, SRC, TP53
